Organism: Mus musculus
Source: Gene Ontology annotations
Aspect: cellular component
Evidence codes: IBA biological aspect of ancestor; IDA direct assay; IEA electronic annotation; ISO sequence orthology; ISS sequence or structural similarity

Genes annotated directly (52):
- Add3 (adducin 3): located in, IDA (part of oocyte) PMID:1864459
- Ago3 (argonaute RISC catalytic subunit 3): located in, IDA PMID:22863743
- Atf6b (activating transcription factor 6 beta): located in, ISS
- Brca1 (breast cancer 1, early onset): is active in, IBA | located in, IDA (part of spermatocyte) PMID:20551173; IDA PMID:26490168
- Brd4 (bromodomain containing 4): located in, IDA PMID:10938129; IDA (part of epiblast cell) PMID:16339075; IDA PMID:18039861; ISO
- Ccnb1ip1 (cyclin B1 interacting protein 1): located in, IDA (part of spermatocyte) PMID:24891606
- Cdx2 (caudal type homeobox 2): located in, IDA PMID:15509711
- Chek1 (checkpoint kinase 1): located in, ISS; IEA; ISO
- Chmp1a (charged multivesicular body protein 1A): located in, ISS; IEA; ISO
- Dmc1 (DNA meiotic recombinase 1): is active in, IBA | located in, IDA (part of spermatocyte) PMID:18283110; IDA (part of spermatocyte) PMID:18316482; IDA (part of spermatocyte) PMID:20551173; IDA (part of oocyte) PMID:22164254; 3 more
- Dnmt3l (DNA methyltransferase 3-like): located in, IDA (part of epiblast cell) PMID:16543361
- H1f6 (H1.6 linker histone, cluster member): located in, IDA (part of spermatocyte) PMID:18316482
- H2ax (H2A.X variant histone): located in, IDA (part of spermatocyte) PMID:20551173; IDA (part of oocyte) PMID:22164254; IDA (part of spermatocyte) PMID:22711701; IDA (part of spermatocyte) PMID:23555294; 1 more
- H3f3c (H3 histone, family 3C): located in, IDA PMID:26388943
- H3f4 (H3.4 histone, cluster member): located in, IDA PMID:26388943
- Hmg20b (high mobility group 20B): located in, ISO PMID:11207365
- Hormad1 (HORMA domain containing 1): located in, IDA (part of spermatocyte) PMID:22164254; IDA (part of spermatocyte) PMID:22530760
- Iho1 (interactor of HORMAD1 1): is active in, IBA | located in, IDA PMID:27723721
- Lig3 (ligase III, DNA, ATP-dependent): located in, IDA PMID:9001252
- Lrpprc (leucine-rich PPR-motif containing): located in, ISS; IEA; ISO
- Mlh1 (mutL homolog 1): located in, IDA (part of spermatocyte) PMID:18316482; IDA (part of spermatocyte) PMID:23555294; IDA (part of spermatocyte) PMID:24891606
- Mlh3 (mutL homolog 3): located in, IDA (part of spermatocyte) PMID:24891606
- Mre11a (MRE11A homolog A, double strand break repair nuclease): located in, ISO
- Msh4 (mutS homolog 4): located in, IDA (part of spermatocyte) PMID:18316482; IDA (part of oocyte) PMID:22164254; IDA (part of spermatocyte) PMID:23555294
- Ncapd2 (non-SMC condensin I complex, subunit D2): located in, IDA PMID:25474630
- Ncapd3 (non-SMC condensin II complex, subunit D3): located in, IDA PMID:25474630
- Ncapg (non-SMC condensin I complex, subunit G): located in, IDA PMID:25474630
- Ncapg2 (non-SMC condensin II complex, subunit G2): located in, IDA PMID:25474630
- Ncaph (non-SMC condensin I complex, subunit H): located in, IDA PMID:25474630
- Ncaph2 (non-SMC condensin II complex, subunit H2): located in, IDA PMID:25474630
- Nek2 (NIMA (never in mitosis gene a)-related expressed kinase 2): located in, IDA (part of early embryonic cell (metazoa); part of 1-cell stage embryo) PMID:15479717
- Nol6 (nucleolar protein family 6 (RNA-associated)): located in, IDA PMID:11895476
- Psmc3ip (proteasome (prosome, macropain) 26S subunit, ATPase 3, interacting protein): is active in, IBA
- Rad21 (RAD21 cohesin complex component): located in, IDA (part of spermatocyte) PMID:24797475; IEA
- Rad21l (RAD21-like (S. pombe)): located in, IDA (part of spermatocyte) PMID:24797475; IEA
- Rad50 (RAD50 double strand break repair protein): is active in, IBA | located in, ISO
- Rad51 (RAD51 recombinase): is active in, IBA | located in, IDA PMID:14668445; IDA (part of spermatocyte) PMID:18283110; IDA (part of spermatocyte) PMID:20551173; IDA (part of oocyte) PMID:22164254; 5 more
- Rec8 (REC8 meiotic recombination protein): located in, IDA (part of oocyte) PMID:18084284; IDA (part of spermatocyte) PMID:22164254; IDA (part of spermatocyte) PMID:24797475
- Rpa1 (replication protein A1): located in, IDA (part of spermatocyte) PMID:18283110; IDA (part of spermatocyte) PMID:18316482; IDA (part of spermatocyte) PMID:20551173; IDA (part of oocyte) PMID:22164254
- Rsph1 (radial spoke head 1 homolog (Chlamydomonas)): located in, IDA (part of primary spermatocyte) PMID:9578619; IDA (part of secondary spermatocyte) PMID:9578619
- Shoc1 (shortage in chiasmata 1): is active in, IBA | located in, IDA PMID:29742103; IEA
- Smc1b (structural maintenance of chromosomes 1B): located in, IDA (part of spermatocyte) PMID:22164254
- Smc2 (structural maintenance of chromosomes 2): located in, IDA PMID:25474630
- Smc4 (structural maintenance of chromosomes 4): located in, IDA PMID:25474630
- Stag3 (STAG3 cohesin complex component): located in, IDA (part of spermatocyte) PMID:22164254; IDA (part of oocyte) PMID:22164254; IDA (part of spermatocyte) PMID:24797475
- Sun2 (Sad1 and UNC84 domain containing 2): located in, IDA (part of spermatocyte; part of testis) PMID:17452644; ISO
- Sycp1 (synaptonemal complex protein 1): located in, IDA PMID:22854038; IDA PMID:22863743; IDA PMID:24589552; IDA (part of spermatocyte) PMID:24891606
- Sycp3 (synaptonemal complex protein 3): located in, IDA (part of spermatocyte) PMID:18316482; IDA (part of female germ cell; part of germ cell of ovary) PMID:21621532; IDA PMID:22863743; IDA PMID:24589552; 1 more
- Tex11 (testis expressed gene 11): located in, IDA (part of spermatocyte) PMID:18316482; IDA (part of oocyte) PMID:18316482
- Topbp1 (topoisomerase (DNA) II binding protein 1): located in, IDA PMID:14718568
- Ttn (titin): located in, ISO
- Tubg1 (tubulin, gamma 1): located in, IDA PMID:15007207

Genes annotated directly: located in, IEA; ISO (4):
- Rcc1 (regulator of chromosome condensation 1)
- Rrs1 (ribosome biogenesis regulator 1)
- Nifk (nucleolar protein interacting with the FHA domain of MKI67)
- Kifap3 (kinesin-associated protein 3)

Complexes and other annotated entities (2):
- Condensin II complex: located in, IDA PMID:25474630
- Condensin I complex: located in, IDA PMID:25474630

Further genes annotated to more specific terms (64):
- Gm28919 (predicted gene 28919)
- Gm6121 (predicted gene 6121)
- Xlr3b (X-linked lymphocyte-regulated 3B)
- Blm (Bloom syndrome, RecQ like helicase)
- Sycp2 (synaptonemal complex protein 2)
- Gm20820 (predicted gene, 20820)
- Hormad2 (HORMA domain containing 2)
- Gm4297 (predicted gene 4297)
- Sycp2l (synaptonemal complex protein 2-like)
- Gm28961 (predicted gene 28961)
- Fkbp6 (FK506 binding protein 6)
- Xlr (X-linked lymphocyte-regulated)
- Mei4 (meiotic double-stranded break formation protein 4)
- Hus1b (HUS1 checkpoint clamp component B)
- Gm28102 (predicted gene 28102)
- Hus1 (HUS1 checkpoint clamp component)
- Gm29866 (predicted gene, 29866)
- Syce1 (synaptonemal complex central element protein 1)
- Xlr5a (X-linked lymphocyte-regulated 5A)
- Xlr5b (X-linked lymphocyte-regulated 5B)
- Rad9a (RAD9 checkpoint clamp component A)
- Gm5934 (predicted gene 5934)
- Msh5 (mutS homolog 5)
- 4930447C04Rik (RIKEN cDNA 4930447C04 gene)
- Xlr3c (X-linked lymphocyte-regulated 3C)
- Syn1 (synapsin I)
- Rad9b (RAD9 checkpoint clamp component B)
- Slx (Sycp3 like X-linked)
- Xlr5c (X-linked lymphocyte-regulated 5C)
- Gm20890 (predicted gene, 20890)
- Gm28510 (predicted gene 28510)
- Gm20824 (predicted gene, 20824)
- Gm20911 (predicted gene, 20911)
- Rad1 (RAD1 checkpoint DNA exonuclease)
- Smc1a (structural maintenance of chromosomes 1A)
- Syce1l (synaptonemal complex central element protein 1 like)
- Smc3 (structural maintenance of chromosomes 3)
- Rnf212 (ring finger protein 212)
- Wapl (WAPL cohesin release factor)
- Xlr3a (X-linked lymphocyte-regulated 3A)
- Gm21095 (predicted gene, 21095)
- Hspa2 (heat shock protein family A (Hsp70) member 2)
- Gm21294 (predicted gene, 21294)
- Polb (polymerase (DNA directed), beta)
- Gm21858 (predicted gene, 21858)
- Xlr4a (X-linked lymphocyte-regulated 4A)
- Syce3 (synaptonemal complex central element protein 3)
- Kash5 (KASH domain containing 5)
- Gm21996 (predicted gene 21996)
- Incenp (inner centromere protein)
- Tex12 (testis expressed 12)
- Plk1 (polo like kinase 1)
- Syce2 (synaptonemal complex central element protein 2)
- Gm14525 (predicted gene 14525)
- Gm2030 (predicted gene 2030)
- Gm1993 (predicted gene 1993)
- Xlr4b (X-linked lymphocyte-regulated 4B)
- Gm29554 (predicted gene 29554)
- Brca2 (breast cancer 2, early onset)
- Gm29276 (predicted gene 29276)
- P3h4 (prolyl 3-hydroxylase family member 4 (non-enzymatic))
- Rnf212b (ring finger protein 212B)
- Gm21117 (predicted gene, 21117)
- Gm2012 (predicted gene 2012)

GO term: condensed nuclear chromosome
A highly compacted molecule of DNA and associated proteins resulting in a cytologically distinct nuclear chromosome.
Identifier: GO:0000794
Parent terms: is a nuclear chromosome; is a condensed chromosome
Child terms with annotated genes: chiasma (2); recombination nodule (2); checkpoint clamp complex (5); synaptonemal structure (76)
